PMC8933915-12935 2022 2542 MOESM8 ESM.xlsx-MET GS-Unnamed 10 MET
Homo sapiens, Enrichr library Rummagene kinases

Study: PMC8933915
Set type: gene sets mined from supplementary tables of open-access papers
Resource: https://rummagene.com/

Genes (41):
RUMY1 H4C5 KIF14 SNRNP25 H4C12 H4C13 KIF20A TIMM50 SKP2 MMP16 H4C8 H4C16 FAABTP RUMY3 H4C14 H4C9 H4C1 NR4A3 RUMY4 NMU BIRC5 H4C6 MCM10 DLGAP5 DEPDC1
H4C15 FEN1 CLSPN PCDH19 CRY1 H4C4 GAL BRINP3 TRMU RUMY2 H4C11 NT5DC2 H4C2 HMMR SPAG5 H4C3
